Organism: Homo sapiens
Source: Enrichr library Azimuth Cell Types 2021
Set type: marker genes of a cell type
Resource: https://azimuth.hubmapconsortium.org/

Genes (10):
COL20A1, SNX22, GPR37L1, VCAN, PDGFRA, OLIG1, KLRC4-KLRK1, NKAIN4, COL9A1, OLIG2

Set: PDGFRA+ COL20A1+ Layer 1-6 Oligodendrocyte Precursor Cell CL0002453
